Gene set: PMC11201249__F2
Species: Homo sapiens
Database: Harmonizome dataset PFOCR Pathway Figure Associations 2024
Description: Schematic presentation of mTOR modulation pathways (Pathway Figure Optical Character Recognition, )
Study: PMC11201249
Link: https://pfocr.wikipathways.org/figures/PMC11201249__F2.html
Set type: pathway
Association: protein-pathway associations extracted from figures in published literature
Measurement: association by literature curation

Genes (7):
PDK1 DEPDC5 TSC1 MTOR NPRL2 NPRL3 TSC2
